Keratosis Follicularis
Homo sapiens, DisGeNET, all sources

UMLS: C0022595
Class: Disease or Syndrome

Score 0.3 or more (1):
ATP2A2

Score 0.1 to 0.3 (12):
BBS2, KIAA0586, TRAPPC3, BBS9, WDR19, TMEM231, DYNC2H1, CEP290, LRRCC1, TMEM67, BBS5, ARL13B

Score below 0.1, mostly text-mined (44):
ACE, ATP2C1, ATP2A3, IL6, PLA2G1B, TRPC1, ADRA1D, APOE, CANX, CNR1, CRY1, DNAH8, DSP, EPHA3, IGFALS, IL2, CXCL8, KRT1, KRT14, KRT16, PAH, PTEN, PTH, PTGS2, PTPN11,
SAT1, ATXN2, SHBG, SOD1, TGM3, WFS1, THOC5, PER3, SELENBP1, TGM5, CLOCK, OTP, HPGDS, CCHCR1, POGLUT1, SMOC1, PTH2, SLCO6A1, GSTK1
